GO term: complement activation
Species: Homo sapiens
Database: Gene Ontology annotations
Description: Any process involved in the activation of any of the steps of the complement cascade, which allows for the direct killing of microbes, the disposal of immune complexes, and the regulation of other immune processes; the initial steps of complement activation involve one of three pathways, the classical pathway, the alternative pathway, and the lectin pathway, all of which lead to the terminal complement pathway.
Identifier: GO:0006956
Synonyms: complement cascade; complement response
Parent terms: is a immune effector process; is a activation of immune response; is a humoral immune response
Child terms with annotated genes: complement activation, lectin pathway (13); activation of membrane attack complex (2); complement activation, alternative pathway (10); complement activation, classical pathway (17); complement activation, GZMK pathway (12)
Aspect: biological process
Evidence codes: IBA biological aspect of ancestor; IDA direct assay; IEA electronic annotation; IGI genetic interaction; IMP mutant phenotype; NAS non-traceable author statement; TAS traceable author statement

Genes annotated directly (22):
- C1QA (complement C1q A chain): involved in, TAS PMID:9461517
- C1QB (complement C1q B chain): involved in, TAS PMID:1706597
- C2 (complement C2): involved in, IDA PMID:12878586; IDA PMID:17027507; IMP PMID:19302245; IDA PMID:6906228; 2 more
- C3 (complement C3): involved in, IDA PMID:12878586; IMP PMID:19302245; NAS PMID:23901101; NAS PMID:27031863; 4 more
- C4A (complement C4A (Chido/Rodgers blood group)): involved in, IDA PMID:12878586; IGI with UniProtKB:P0C0L5 PMID:19302245; IDA PMID:6906228; IDA PMID:8538770; 2 more
- C4B (complement C4B (Chido/Rodgers blood group)): involved in, IDA PMID:12878586; IGI with UniProtKB:P0C0L4 PMID:19302245; IDA PMID:6906228; IDA PMID:8538770; 2 more
- C5 (complement C5): involved in, IDA PMID:26841837; IDA PMID:26841934; IDA PMID:27052168; IDA PMID:2808363; 5 more
- C6 (complement C6): involved in, IDA PMID:26841837; IDA PMID:26841934; IDA PMID:27052168; IDA PMID:2808363; 5 more
- C7 (complement C7): involved in, IDA PMID:26841837; IDA PMID:26841934; IDA PMID:27052168; IDA PMID:30111885; 4 more
- C8A (complement C8 alpha chain): acts upstream of or within, IDA PMID:12413696 | involved in, IDA PMID:26841837; IDA PMID:26841934; IDA PMID:27052168; IDA PMID:30111885; 2 more
- C8B (complement C8 beta chain): involved in, IDA PMID:26841837; IDA PMID:26841934; IDA PMID:27052168; IDA PMID:30111885; 3 more
- C8G (complement C8 gamma chain): involved in, IDA PMID:26841837; IDA PMID:26841934; IDA PMID:27052168; IDA PMID:30111885; 2 more
- C9 (complement C9): involved in, IDA PMID:26841837; IDA PMID:26841934; IDA PMID:27052168; IDA PMID:30111885; 3 more
- CFB (complement factor B): involved in, NAS PMID:23901101; NAS PMID:27031863; IEA
- CFD (complement factor D): involved in, TAS PMID:1374388
- CFH (complement factor H): involved in, IDA PMID:24835392; TAS PMID:9312129; IBA
- CFHR1 (complement factor H related 1): involved in, TAS PMID:1711047; IBA
- CFP (complement factor properdin): involved in, NAS PMID:23901101
- CLU (clusterin): involved in, TAS PMID:1585460
- COLEC11 (collectin subfamily member 11): involved in, IDA PMID:23954398
- CR1 (complement C3b/C4b receptor 1 (Knops blood group)): acts upstream of or within, IGI with MGI:MGI:88385 (has input MGI:MGI:88385) PMID:20702729
- FCN3 (ficolin 3): involved in, IDA PMID:22851708

Genes annotated directly: involved in, IEA (5):
C1R, C1S, CFI, MASP1, MASP2

Genes annotated directly: involved in, IBA (4):
CFHR4, CFHR3, CFHR5, CFHR2

Complexes and other annotated entities (11):
- Alternative pathway solid-phase C5 convertase complex C3bBbC3b: involved in, NAS PMID:27031863
- Classical and lectin pathway C3 convertase complex C4b2a-B: involved in, IDA PMID:6906228
- Classical and lectin pathway C3 convertase complex C4b2a-A: involved in, IDA PMID:6906228
- Complement C3b complex: involved in, IDA PMID:6225800
- Classical and lectin pathway C5 convertase complex C4b2a3b-B: involved in, IDA PMID:12878586
- Classical and lectin pathway C5 convertase complex C4b2a3b-A: involved in, IDA PMID:12878586
- Alternative pathway fluid-phase C3 convertase complex C3(H2O)Bb: involved in, NAS PMID:27031863
- Alternative pathway C3 convertase complex C3bBb: involved in, NAS PMID:27031863
- C5b6 complement complex: involved in, IDA PMID:2808363
- Alternative pathway pathogen cell-bound C5 convertase complex C3bBbC3bP: involved in, NAS PMID:23901101
- Alternative pathway pathogen cell-bound C3 convertase complex C3bBbP: involved in, NAS PMID:23901101

Further genes annotated to more specific terms (16):
FCN2, IGHG4, IGHE, KRT1, CR2, GZMK, IGHA1, MBL2, IGHG3, IGHD, FCN1, IGHA2, C1QC, IGHG2, IGHG1, COLEC10
